Organism: Homo sapiens
Source: Harmonizome dataset DISEASES Text-mining Gene-Disease Association Evidence Scores
Set type: disease
Association: gene-disease associations from automated text-mining of biomedical literature
Measurement: association by text-mining

Genes (19):
IVD, HMGCL, ACADSB, ACADS, MMD, PCCB, ACADVL, HADH, ATP11A, OTC, PC, HPX, MMUT, CS, CAST, FGD1, LAP3, IDH2, DNAH8

Set: isovaleric acidemia
An organic acidemia that disrupts or prevents normal metabolism of the branched-chain amino acid leucine. (Human Disease Ontology, DOID_14753)
